delta(3,5)-delta(2,4)-dienoyl-CoA isomerase activity
Caenorhabditis elegans, Gene Ontology annotations

Catalysis of the reaction: a (3E,5Z)-dienoyl-CoA = a (2E,4E)-(5,6-saturated)-dienoyl-CoA.

Identifier: GO:0051750
Synonyms: delta(3,5),delta(2,4)-dienoyl-coenzyme A isomerase activity; delta3,5-delta2,4-dienoyl-CoA isomerase activity
Parent terms: is a intramolecular oxidoreductase activity, transposing C=C bonds
Aspect: molecular function
Evidence codes: IBA biological aspect of ancestor; IEA electronic annotation

Genes annotated directly (2):
- F58A6.1 (Delta(3,5)-Delta(2,4)-dienoyl-CoA isomerase, mitochondrial): enables, IEA; IBA
- Y25C1A.13 (Delta(3,5)-Delta(2,4)-dienoyl-CoA isomerase, mitochondrial): enables, IEA; IBA
